Organism: Caenorhabditis elegans
Source: WormBase phenotype annotations

Genes whose perturbation gives this phenotype (4):
- rde-4 (DRBM domain-containing protein): (allele) WBPaper00027057
- rrf-3 (RNA-directed RNA polymerase): (allele) WBPaper00027057
- eri-1 (3'-5' exonuclease eri-1): (allele) WBPaper00027057
- rnp-2 (RRM domain-containing protein): (allele) WBPaper00054464

Phenotype: exo-RNAi response variant
RNAi silencing mechanisms triggered by exogenously introduced (foreign) dsRNA, do not work to the same degree as in control animals.
Identifier: WBPhenotype:0002150
Parent terms: is a RNAi response variant
